Compound: PRACTOLOL
Species: Homo sapiens
Database: Probes & Drugs

Targets (4):
- ADRB1 (adrenoceptor beta 1): inhibitor, antagonist; biochemical pActivity 6.45; drug target
- ADRB2 (adrenoceptor beta 2): biochemical pActivity 5.52; cellular pActivity 4.87
- OPRK1 (opioid receptor kappa 1): biochemical pActivity 5.55
- ADRB3 (adrenoceptor beta 3): biochemical pActivity 5.8
